# Ventricular cardiomyocytes, Heart

Organism: Mus musculus
Source: singleCellBase
Tissue: Heart

Markers, PMID 32013057 (36):
Acss1, Alpk2, Asb11, Cdh2, Ckmt2, Corin, Cpeb3, Esrrg, Fgf13, Fhl2, Fhod3, Fstl4, Grm1, Ivns1abp, Ldb3, Mlip, Myh6, Myocd, Myom1, Mypn, Nexn, Oxct1, Pcdh7, Pde4b, Pde4d,
Pde4dip, Pip5k1b, Ppargc1a, Ptgds, Rcan2, Ryr2, Shroom3, Sorbs1, Tbc1d4, Tnnt2, Trdn

Papers: Single-Nucleus Sequencing of an Entire Mammalian Heart: Cell Type Composition and Velocity
